Organism: Homo sapiens
Source: ChEA3 tissue library, brain
Content: genes co-expressed with the factor in samples of this tissue

Co-expressed genes (300):
KLHL41 PAX1 MYL1 MYL11 MYH3 RPL7P3 TWIST1 TNNT3 MYH8 HNRNPA1 SNRPFP4 DES RP11-46I8.4 RP11-811O14.1 DEFA9P TNNC2 RP5-1050K3.3 RP11-62C3.10 KRTAP2-1 KRTAP4-7 AC005033.6 TRAV39 AC073850.6 VPS25P1 RP11-132M7.2
RP5-1014O16.1 RP11-74D3.2 RP11-96F8.1 AL591704.7 AADACL4 AC015818.6 AC068831.12 TRAJ53 RP11-1223D19.6 TRAJ48 RP11-7G12.2 RP11-91I11.1 TRAJ49 RP11-18O11.2 RFC5P1 COTL1P2 MTATP6P29 COL2A1 CD1B RP11-11A9.2 SOD1P1 RP11-101K23.1 IL6RP1 RP11-11A9.1 ZNF519P4
OR52J1P UBE2DNL NDUFA5P8 SULT1C2P2 MAGEA7P VCX2 SHROOM2P1 FKBP1AP3 U82695.9 IGDCC3 RP4-756H11.4 RP11-573C10.1 TRAJ44 KRTAP4-9 NTF6G TRDJ3 XTBD1P3 RP11-640N20.5 DUX4L7 OR10T2 AC073135.7 SEPTIN14P13 SEPTIN14P3 SEPT14P9 RP11-138A23.1
TRGV6 RP5-1014O16.9 CTB-55P19.1 RP11-468N14.5 RP11-618I10.3 HMGA1 SDR42E1P1 DUX4L8 RP11-111E14.2 KRTAP2-4 RP11-1236K1.11 AC087499.8 YBX1P7 RP11-432I13.5 RPL4 RP11-666A1.4 FAM8A5P RP11-292K15.1 SMYD1 RP11-26H16.4 RP1-90J20.10 SLC25A6P1 ZNF861P RP11-357E16.1 RP13-77O11.11
RPL10A RP11-38O23.7 RP11-776A13.2 FAM166AP10 RP11-639F1.1 RPS17 RP11-616M22.10 RP11-358N4.5 RP11-232A1.2 CXCL1P1 IGKV6D-41 RP1-142O9.2 ARL2BPP1 ELOCP30 RP5-1014O16.10 ZBED1P1 TMT1AP1 AC004386.3 RP11-616M22.9 CTD-2331H12.9 AC037482.2 AC083939.1 CTA-125H2.3 MTND5P34 OR7E159P
SLC25A47P1 CHCHD2P3 TRBV13 AP000350.7 HMGN1P32 TRAJ46 RPS26P49 OR7H2P PRRC2CP1 RP5-998G20.1 RP11-518K17.4 AC012306.2 RP11-1H8.6 AC092566.1 SMCO4P1 RPS17P17 RP11-747E23.1 RP11-114H7.3 RP11-344N17.15 RP13-324D24.1 AC010492.4 LOC401913 OR4F15 IGKV1D-27 OR2AO1P
RP11-402P6.6 IGLVVI-25-1 IGLV3-6 KRTAP4-6 RP11-568A7.1 RP13-77O11.8 SSX15P RP11-349F21.1 AC074033.1 RP11-291O7.1 RP1-37N7.6 COX6CP18 RP1-139G21.4 RP11-1072C15.7 RP11-290L1.6 OR8U8 PYY3 GLUD1P5 NTF6B RP13-644M16.4 RP11-397K18.1 CSF2RBP1 IGLVIV-65 AZU1P1 RP11-366N18.5
RP11-344N17.6 CTD-2057D4.2 RP11-31A23.1 XXBAC-BPG16N22.5 H2ACP1 SEPTIN14P24 RP11-541H12.1 OR4D7P AC007274.5 AC006989.2 RP11-790I12.4 RP11-646E18.3 SLC29A4P2 AC017019.1 USP9YP15 OR5BM1P CHEK2P5 RP4-620E11.5 REXO1L9P RP11-564H18.1 CTD-3216D2.4 RP11-75N20.2 IGHJ1P IGLV3-30 AC005042.1
AC006499.9 AC008622.1 AC010518.2 AC011380.1 AC012363.1 AC016734.1 AC022210.1 AC026449.1 AC055866.1 AC063956.1 AC063956.2 AC069499.1 AC073130.2 AC098784.1 AC104581.1 AC105009.1 AL135842.1 AL138751.1 AL158839.1 AL162426.1 AL356135.1 AP001888.1 CH17-184J24.5 CR759815.1 CR847794.1
CT476828.15 CT476828.7 CT476828.8 GU182339.12 GU182339.6 GU182343.5 GU182347.12 GU182352.6 GU182354.3 GU182354.5 GU182358.3 IGHD1-1 IGHD1-14 IGHD1-20 IGHD1-26 IGHD1-7 IGHD1OR15-1A IGHD1OR15-1B IGHD2-15 IGHD2-2 IGHD2-21 IGHD2-8 IGHD3-16 IGHD3-22 IGHD3-3
IGHD3-9 IGHD4-11 IGHD4-17 IGHD4-23 IGHD4-4 IGHD4OR15-4A IGHD4OR15-4B IGHD5-12 IGHD5-18 IGHD5-24 IGHD5-5 IGHD5OR15-5A IGHD5OR15-5B IGHD6-13 IGHD6-19 IGHD6-25 IGHD6-6 IGHD7-27 IGHVIII-22-2 MICG NMTRS-TGA3-1 RP1-66C13.2 RP11-145M9.2 RP11-157B13.10 RP11-324E6.8
RP11-467N20.8 RP4-655C5.7 RP6-166C19.18 RP6-166C19.23 TEX28P1 TEX28P2 TRBD1 TRDD1 TRDD2 TRDD3 USP9YP24 VN1R105P WI2-1043J20.1 XXBAC-BCX105G6.11 ZNF736P12Y RP11-1437A8.2 GU182353.5 GU182355.5 IGHD2OR15-2A IGHD2OR15-2B KRT18P53 GU182360.3 ELOCP12 ELOCP6 RP11-395E19.5

Transcription factor: MYF5 (myogenic factor 5)
